Organism: Mus musculus
Source: miEAA, miRPathDB GO Biological process mature

microRNAs (1):
- mmu-miR-16-5p

microRNA set: positive regulation of autophagy of mitochondrion
